Organism: Homo sapiens
Source: Harmonizome dataset Allen Brain Atlas Adult Human Brain Tissue Gene Expression Profiles (part 1 of 2)
Set type: tissue
Association: gene-tissue associations by differential expression of gene across tissues
Measurement: gene expression by microarray

High expression (3330):
EOMES, SGCA, SPINT1, PREB, LRRC47, P4HA3, GRK5, MACROH2A1, BAK1, PCDHAC1, SSU72, CTBP2P4, CTAG1B, LINC00615, TNNC1, FDXR, MB21D2, CIDEB, SMARCB1, CLCNKB, ZNF76, NAALADL1, DOP1B, ECHDC2, SNRNP35,
SPTBN5, CLCNKA, ZXDB, ECI1, WRAP73, FANCE, IL16, MPP3, ESYT3, NXPH4, FAAP20, NUBP1, SLC29A2, SPATA20, GP6, CUX1, UNG, PDCD2, MOB3C, CHRNA6, UCK1, NOAZFP, RHOD, RFC4, LOC649305,
LOC100132147, LSM2, RPL18AP3, ADAMTSL2, ATP6V1G2, DOK4, ALAS1, BMP4, DEDD, ADARB1, COLQ, GCK, S100A7, RDH13, MAN1B1, ENO3, TRIM55, POLD2, SDHAP1, BEST3, OTX2, UPP1, SPRY2, PARD6A, LOC283588,
SLC49A3, PDC, METTL24, PRCD, TXN2, CYC1, POLR1H, TMEM237, INTS4P1, SIDT1, SRD5A2, LOC729317, COG2, ORAI2, ATP4A, DNAJC3-DT, MKNK1, PDCD6, NTRK3, TRIM7, SLC41A3, EEF1G, PRSS27, ABCA7, KBTBD4,
AKT1, PKN1, PQBP1, SRGAP2C, SNAI2, IGBP1, DNAJC4, AIP, AGBL3, KLHL17, KRT19, ZNF79, PC, ALDH1A3, FAM241B, ZKSCAN7, CHRNB3, FLYWCH1, TTI2, RPS4X, TINF2, RPUSD4, SMDT1, PDSS1, ZBTB34,
IFITM10, P2RX4, CCDC12, RBM23, POLR1E, ZNF627, DENND5B, TMEM102, COX10, VPS72, TMEM163, ZBTB48, ABHD14A, TRIR, NISCH, C18orf15, ALKBH3, ATG4D, TOE1, MUTYH, TIMM23, DND1P1, PIGH, NUPR2, SLC5A5,
ZNF827, CD14, SLC22A5, GPR68, ABHD14B, HSPB7, KCNK3, TRANK1, COQ10A, INO80C, NT5C, PDK1, SLC46A2, BICD1, PDZK1, LOC253842, TCF15, DRG1, LINC00029, DRAP1, PPAN-P2RY11, CDIPT, OR5A1, MADCAM1, NPRL2,
KRT34, CTBP2, TRIM32, HPDL, MAGIX, ABCD4, FAM50B, RFC3, DHDDS, EPPK1, LOC100130100, PPARGC1B, ACD, UCKL1, CCT7, ELL, ERVW-1, IFRD2, SNHG17, ADPRS, SLC13A4, AKAP1, VHRT, YRDC, FAM131C,
MACROD1, SCNM1, PHB2, VLDLR-AS1, MOV10L1, PGAM2, TSC22D3, MPV17L, SLC25A4, HDHD3, GGA2, INTS6L, HES7, CCNB1IP1, CYP2E1, SRSF7, GPR135, ACSF2, INTS4P2, GRWD1, LOC100129138, TIMM9, BUB1B, ELP6, DANCR,
DNASE1L2, SPON2, JTB, ATP23, SNRPN, SMYD3, ZNF3, LOC157562, RIT2, LOC643630, THAP7, TMED3, GFPT2, FXR2, CBLN3, ITGA2B, HIRA, RPS3A, ELOVL3, ZNF554, PTPN4, RPL13, ST20-AS1, UGCG, TSEN2,
PPP1CC, PCBP3, RYK, ZBTB39, EEF1D, RPL3, C11orf52, COG3, GCHFR, HEXIM2, PCDHA5, ZIM2, NME6, NXT1, ARSG, RADIL, EIF3F, SLC4A5, ZNF385D, OXCT2, SND1, ARHGEF19, CYGB, ZNF598, AFMID,
SSPOP, ZNF205-AS1, CCDC142, EDF1, RPL13AP5, THAP11, SAMD14, NOP53, SLC25A44, ATP5F1B, CCDC148, ACBD6, PIGS, PELI2, RACK1, ZFAS1, LOC642661, HDHD5-AS1, ZNF800, POLDIP3, LOC729732, NFATC3, VDAC3, DSCR10, CCSER1,
UBXN1, PCIF1, PARL, MTRF1L, BDKRB1, KHK, GALNT5, APRG1, REV3L, GFOD3P, TIMM22, RPUSD2, CLUH, TXNRD2, H3C15, C17orf58, DHPS, ACAP1, KRT33B, WRNIP1, PPP1R3F, ETV2, ADRM1, ALDOC, WDR25,
ILF3-DT, BNIPL, NGFR, TRMT9B, ZNF124, NR2F6, JMJD7, SCMH1, RPL13AP20, ORC6, DUSP26, SNRNP48, DBIL5P, PDLIM2, SUCLG1, NIBAN3, NOSIP, PHF19, LINC01003, BLOC1S4, CCT3, KTI12, H1-3, DDX39A, ZNF618,
UQCC4, RPS5, ATAD3A, MIRLET7BHG, GPR61, POLR2K, NT5DC2, DHRS13, GALK1, GBA2, TRIM28, PURA, NAA60, GPR180, RELN, URI1, LOC441722, P3H4, HEATR4, LOC90834, FH, PRPSAP2, EIF3D, SLC26A5, NFKBIL1,
EIF3L, TMEM129, BCS1L, CNTN6, PIAS4, JAGN1, FASTKD4, SCX, MYO5C, KAT5, MRPL43, DDX31, POLL, RPL13AP6, OPLAH, UAP1, DDX11, EN2, CHKB, GTPBP1, GNE, SFI1, ASTE1, ORM2, LOC440311,
NELFCD, L3HYPDH, PGBD1, LOC100133920, RRAGD, VEGFD, RRM2, CCNP, KCNK9, POPDC2, SLC1A6, MRPS31, CLEC16A, HCG4, KDM4D, DNAJC30, SYT12, ERCC6L2-AS1, ZSCAN22, IPO5P1, PLCG1, NDUFA10, PRMT1, BMS1P20, LOC100287525,
CLK4, RPP21, NAT9, CPT1B, TNFSF9, RPL5, NUDT16L1, PRH1, KDM6B, FHIP1A, PIP5K1B, NSMAF, SNX15, CGGBP1, ABT1, GRM4, MROH1, METTL23, ARIH2OS, ZNF32, MARCHF8, MGC70870, CD40, NCAPH2, KMT5C,
VPS16, ING3, SEMA3G, KCNJ13, EVA1C, RAX2, ANKRD6, SCAND2P, NXPH3, ZNF322, CLYBL, NEURL2, AKR7A2P1, ODF2, CPNE1, CTNNBL1, RBP5, CSRP2, SYT14, AFF3, CDKL4, PCDHA1, IGF2BP2, DEDD2, LOC346329,
EPB41L4A-AS1, MASP2, LOC391322, FBXL22, TSLIG3B, PLEKHH3, DHX35, METTL25B, RHOF, BLMH, RPS7, POLQ, ST20, DCTPP1, JAML, KLHL20, LINC01530, DRICH1, FBXW4P1, TLE2, DDX39B, ANKRA2, PTGES2, UBE2L6, RECQL4,
MED7, ST7, LAMTOR5, SULT1A3, TTC21B, SURF6, ABLIM1, STX5, THAP7-AS1, ARHGEF39, GFOD2, KRT31, FUT4, CHRNE, HARS2, ZP3, TRIM47, ABHD16A, NANOGP1, LRFN4, NOL12, APBB3, SLC66A1, ATP7B, ERAL1,
SQSTM1, SPRY3, KCNJ11, SNHG7, CCDC107, RPS21, TMEM177, YIPF7, TMEM106C, SDR39U1, ZNF792, PKLR, GTF2F1, PISD, TRMT2A, ZNF835, CES2, RPL6, SNHG12, COL4A2, PPP2R2D, ZGRF1, GLCE, BBC3, YEATS4,
RHBDL1, IRF3, GPLD1, SDHA, ACKR1, METTL22, TAS2R10, MGAT4B, ORM1, RUMY4, DHX16, AFG2B, LOC100506282, CENPV, RETREG3, SAC3D1, RPL7A, IGLL3P, EBF1, FBXO17, COQ9, STARD5, FSD2, ZNF45, IDNK,
CIRBP, CES3, LOC730183, GNA11, MRPS2, TOB2, SCRN2, AS3MT, ZDHHC2, AMY1B, PRDX3, NRBP1, RPP14, SIRT6, TLL1, GALNT12, CTBS, DGAT1, RPL3P2, ST6GALNAC4, GLCCI1, EMC9, TRIM65, PI4KB, NRXN2,
TLCD4, STK11IP, PLXNA2, N4BP3, LSM6, ZNF544, APMAP, INSL3, ZFTRAF1, REPIN1, CCDC154, CDC34, EXOSC7, MAF1, TRAF2, ELMO3, LEAP2, CENPM, CCDC110, DCAF1, ANKLE1, DCLRE1B, POLE3, MED1, CC2D1A,
STIP1, SFXN4, C15orf61, MBL1P, NR4A2, GABPB1-IT1, MST1P2, ANGPTL7, CTSF, AMT, LURAP1L, PFKM, EEF2K, MRPL46, TPRA1, SYT9, KASH5, INSM1, SHF, NUP210, ELL3, PPP6R2, PRPF6, RAD21, OBSL1,
ASPSCR1, C11orf68, DENND2B, PRADC1, ZNF586, ST7-AS1, TRIM17, MMP24, TLE5, XRCC1, IL11, MST1, SUGP1, GRK4, SNRPA1, FAM156A, CCNQP1, ENPP3, PAPOLB, C2CD3, ZNF281, RPL22, MSGN1, CRK, UNKL,
LRTM3, RNF152, TRIB3, LOC338667, NSUN5P1, MED18, EIF2B2, RBM38, CA4, RNPEPL1, GPRIN3, LOC441204, ITGBL1, ZSCAN23, ZNF875, ARSJ, DMC1, CBLB, ZNF821, SHMT1, BDKRB2, MIGA2, RALGPS1, ESPNL, VPS33B,
IP6K2, FABP7, ATAD3B, RCE1, PSMC1P9, LOC643441, PCOLCE, KAT7, LRRC74BNL, SNORA70, RPL17, IGLL1, RGPD1, ECHDC3, IL7, STOML2, BICDL1, PIP4P2, FARP2, RPL7, WDR18, ZNF747, FBL, CTNNBIP1, ZGPAT,
RNASEH2A, WDR83, ZNF8, AMY2A, RAB28, LOC643085, CAD, PSMA1, DNTTIP1, MRM2, UBAC1, BAG3, SH3BP5, RNF216, GADD45G, BCL7A, ZNF282, LOC440461, TIGD5, TPCN1, YJU2, ZFP2, XKR6, CSDC2, VCAN,
TMEM138, MLLT10, IGIP, SOCS1, USP19, LINC01205, ENKD1, CALN1, SMPDL3B, TMCC1, LOC100287049, TOR2A, RGS11, RPL15, PRC1, LRRC75B, XBP1, GRB7, H1-10, ARHGAP5-AS1, MRPL45, MIDEAS, LCN8, LOC100131510, TUBA3C,
BTF3P11, LOC731157, TMEM229B, RPS10, PIDD1, SLC9A5, RAB24, ZNF446, SULT1A4, KIAA1614, EEFSEC, WHAMMP3, DPM3, DNMT1, CALHM1, LOC100128239, ALKBH4, MRPL39, KRTAP10-1, XKR8, MZF1, RSL1D1, POM121L1P, TBC1D3P5, CDH18,
SPACA6, ZNF287, TMEM62, ASXL2, NOXA1, PDE9A, KNG1, MYRFL, SHARPIN, SSR2, SRSF1, TBC1D31, ZAP70, SSNA1, IDI1, FOSL1, DTX1, INO80D, GRAMD1A, OTOP3, SYF2, BRPF1, STK11, FNDC5, RPS11,
ATP6V0E2, POMGNT2, SDHAF1, PPP1R15B, SLC39A13, TUB, RXRB, ZFP30, BCL6, STEAP3, PURB, TSSC4, PANX2, FGF14, PDCD2L, TMEM11, RPL10A, SYNGR1, XRN2, SNHG1, TRNAU1AP, FTSJ1, KLHL18, GPR171, ANKS6,
SLC35E4, AUP1, IDI2, METTL3, SNHG15, SPINK6, CDK13, MACO1, POLN, FASTK, RPL12, MICAL2, MAP3K21, SHROOM3, LRCH1, SLC25A42, GUCA2B, AFF2, PRSS1, RUNX1T1, FAM13A-AS1, OSBPL2, LCMT2, GJD2, MKRN1,
SND1-IT1, LIN37, NOA1, ZNF706, ZNF236, GRM6, SEL1L3, BCL2L1, PCBP2, ARRB2, DAB1, PRRC1, H2AC8, SLC2A11, SVEP1, CBR3, VRK3, NBEAL2, WHAMM, SETD1B, UNC45A, CLEC18B, REX1BD, BAGE, RGL2,
CRY2, IFFO1, CWC25, USP22, ELK3, KBTBD7, WASH2P, TNRC6B, PIGZ, APBB1, RPGR, MSL2, PAGR1, RPS19BP1, CEP192, CNPY1, LAMA5, RPL8, TONSL, SNHG29, MTG2, GSTA4, FAM117A, TMEM253, ADCK5,
SINHCAF, GLS2, PATJ, CCNI, COMMD5, LSMEM1, LGALS12, PDK2, WDR82, RAB26, DDX50, SLC9A3-OT1, CNBP, TTC31, KCTD11, GLIS1, LOC100130285, RPL32P3, HFM1, COQ3, ZNF574, LYPLA1, CNPPD1, LOC81691, TELO2,
RPL27A, CKMT1B, ANKMY1, RLF, IGSF9B, SELENOO, SDHB, MTHFS, PDXDC1, CLTA, GTF3C1, RNF115, KLRG1, NCK2, PILRA, BANP, TAS2R14, CNNM4, AAMP, PALB2, SLC6A7, ORC2, ERGIC3, CERKL, EFCC1,
DTYMK, DKFZP586I1420, AAAS, TPTE2P1, COMMD3, ZNF232, SLN, ZNF692, ZNF394, TBL2, KLC4, TNFRSF6B, MUS81, SLC38A10, EPS8L2, STPG4, EIF2B4, PCNA, STK31, HMCES, DCAF10, GTF2E2, ALDH1A2, CROCCP2, EML3,
TAB1, LRRC45, RAF1, ADAMTS16, INPP5E, CTBP2P5, ATP8B2, LRRC26, TEX38, CYP4Z2P, CXXC5, NT5M, MEPCE, CELF1, LTAP1, RFESD, ZFAND2B, CNPY4, MANBA, ATP5MG, DDX23, KCTD14, LOC283683, LOC171391, MAGOH,
ZNF559, TMPRSS9, SH2B1, BRICD5, KLHDC2, LOC407835, PPRC1, POLR2I, CCNJ, ZMAT5, NFYC-AS1, ZNF576, COG6, RHBG, PKN2, OR1F1, SLC16A13, H2BW4P, ATP5F1A, RPS6KL1, SNRPD1, KANSL2, INTS11, TUBD1, LOC100287430,
CCT2, LOC100129492, CLK2, SLC2A8, LAT, ZNF525, NSUN5P2, BIRC5, CRY1, NUP98, IVD, SH3GL2, MLST8, TRAPPC8, GLIDR, PARGP1, MCM3AP, DOT1L, ZRANB1, MYCBPAP, PUS3, MAML1, ADAM11, PARD6B, CPLANE1,
RASSF1, TENT4B, FUNDC2, CKMT1A, RPL36AL, KHDRBS1, KHDC3L, MYL4, CDC25B, RNF40, LOC100133299, PLAG1, TIGD3, OGFOD2, SH2B2, MED24, SP9, LIPI, HIRIP3, SMIM8, ATF6B, ANKRD39, NAIP, KLC3, MTA1,
INO80, COMMD7, RPL4, UQCRC2, ZNF584, DMTF1, ARAP3, STAT2, PRR3, MORN1, MAB21L4, COL6A1, SEPHS1P1, CEL, NAXD, METTL17, PLEKHO1, CLP1, PELO, JADE1, CUL7, FLJ42393, PTH2, ZFP91, DROSHA,
DDB2, ERCC6L2, PCBP1, RIPPLY2, GTF3C2, SYNE1, ACSF3, SMPD1, PPP2R1A, DHX38, TSC2, EPM2AIP1, EIF4H, SEMA4C, RPL13P5, ZNF564, HPX-2, HPCAL1, SIAH2, PLAC8L1, GTPBP2, BCL2A1, ABTB1, NYNRIN, NEMF,
TAS2R20, MLX, SENP1, SFT2D3, NDP, TAS2R13, SPNS1, ATOSA, GRIN2C, CROCC, FKBP7, TUBGCP2, EDC4, HDAC6, SLC10A5, PLA2G15, ARFGAP3, LINC01341, SMPD4, NFKBID, MKNK2, IRF2BP1, TXNDC11, GBGT1, SPDYE3,
TRMT6, FUT1, SEC31B, KRT18P55, CFAP298, RIC3, NRK, EIF2B5, ITGB1BP2, EIF3A, CHAF1B, PER2, RNF34, PPP4C, RPS27A, SNRNP200, SNRPB, RCHY1, METTL27, MYO15A, SEC14L1, ARSK, GAS5, ILF3, ELF2,
DFFB, LOC728175, YTHDC1, CELA3A, CCDC51, PRSS33, WSCD1, PMS2, UBE2G2, TCF4, CLK2P1, NCOA1, AMELY, LOC401010, NMRK1, ARMC8, H2BC18, ILF2, VPS37A, RALGAPA1, CNEP1R1, ZKSCAN4, DDX56, TTR, RMDN3,
SMA4, TMEM61, FRMD6, UBA2, LINC00900, TSTD2, LSM14B, PPA1, ACY1, PRPF8, SLC52A2, KCTD8, ATXN7, SLC25A38, BRME1, H4C8, NOXO1, RHPN2P1, PCGF2, MICALL2, ZNF384, RSAD1, TIMM44, AGAP4, RBBP6,
HSD11B2, ZSCAN25, GUSBP3, LETM2, USP45, AP1G2, UNC80, PRG3, NXF1, COQ8A, ECSIT, CRHR1, TGS1, U2AF1L4, NTMT1, ELP1, TMEM25, ENO2, KAT8, TGM1, FBXO31, FIZ1, GRM1, PABIR1, LOC100133091,
AMBRA1, DDHD1, KRT10, P2RY11, SLC27A3, IFT46, NUP188, CARD19, TRIM67, MED25, PIP5KL1, TAFAZZIN, SFTPA1, MYNN, GANAB, CXXC1, SUV39H2, SLC2A14, BTG1, TVP23C, KRTAP10-3, CSNK2A3, SLC25A17, CYP2C18, TSPAN4,
SLC22A31, SART1, COPS6, RPL9, ZAR1L, TEFM, VPS53, ALS2, SLC26A2, ZIC5, FBXW10, PHACTR4, L1TD1, NOL11, LOC554206, INPP5J, DHX8, ZBTB46, TSPAN9, RNF8, PLCB4, PLGLB2, BCL2L15, TFAP2E, MAP2K3,
RBM4B, MPP4, MAMDC4, DCUN1D2, CD70, ITPRIPL1, MMADHC, FEM1A, HS3ST1, C3orf18, CLPP, FCRL6, PRORSD1P, H2BW2, KLHL28, BCAT2, LOC100131289, FBXL12, CAMK2N2, MAPKBP1, TTLL1, GALNS, BTBD7, MGAT2, COG4,
MACF1, RNPEP, IGFBPL1, FLT3, BRD1, LOC729915, PANK4, CHD4, E2F4, HNRNPA0, RSBN1L, LACTBL1, MAGEF1, H2AZ1, TRIM46, CDK2AP2, ANKRD18B, LOC114224, LINC00473, ZBED5, ASH1L-AS1, RRN3P1, COL11A2, LOC441268, FBXL5,
POLB, ENTR1, ZNF132, DSCC1, ZNF551, WDSUB1, DXO, PRKCZ, TSNARE1, KCNJ12, COA1, ZNF562, DCPS, SLC7A5P2, PRAG1, SEBOX, ZNF506, OGDHL, C10orf95, TSC1, WFDC5, ANPEP, PRSS3, RPS3, R3HCC1L,
MBIP, CRTAM, HPS4, CSNK1E, ORC4, EPB41L5, HELQ, CBLN1, H4C13, PIGU, SASS6, PCDHA9, PRSS8, SPSB2, HNRNPUL1, KLHL34, MEGF11, SART3, E4F1, PMS1, TLX3, ZNF266, CRYGS, TMEM198B, SPSB3,
SNIP1, MXD4, RBM4, RPS6KA4, NRF1, PPOX, TUFM, KHNYN, LMNB1, U2AF1, RBM25, BARHL2, ZNF331, TNPO3, GABRA6, ARNT, CCDC28B, ANAPC2, SNAPC2, NOC2L, SNRK, PRPF31, RBM41, WDR59, USP42,
GEMIN4, HDDC2, QRICH2, CLN3, SYCP2L, CLUHP3, RIC1, GLYCTK, USP3, TUBGCP6, LINC00526, UNCX, PLCL2, TNK1, SLC9D1, SRRM3, POM121L9P, OIP5-AS1, DND1P2, MOSPD3, SLC35G2, ANKRD13D, RSKR, WDR91, ACTRT3,
CCL27, CNNM3, SLC75A1, LRWD1, THPO, OPRM1, TNRC18, FRS3, TMEM145, FBXW10B, PGS1, TMED4, FBXL6, MIIP, LSM7, SBK1, CHGB, PSMF1, SLC25A41, EXOSC9, PAX6, FGF9, COQ6, VLDLR, DDX27,
ZSWIM3, PCDHA11, DRAM2, ZNF416, IFFO2, TOP3A, PCBP4, GPR162, TRMT11, TLCD3B, RPUSD3, ZNF57, ANKRD36B, PTCHD1, ARHGAP9, VPS37D, FGF17, POLE, SGF29, NREP, LOC644135, MCPH1, FANCG, TLR9, SETD2,
ZP2, NEUROD1, MAPK12, CTBP1, PPM1H, STGC3, KRTCAP3, PDE1A, RPL18, BGLAP, EXPH5, TCEA2, RAB5IF, USP27X, FZD7, TMEM216, WHR1, NGDN, SLC25A34, INHA, RBFOX2, PRR35, APOBR, ZFPM2, MCM2,
ANKZF1, EXO5, THAP3, XIST, MYLK3, NACA2, SLC9A8, LINS1, USP44, TMSB15B, PYM1, LOC648771, MIA, CCT4, LOC154761, ITFG2, CARMIL3, SLC35F4, ULK3, SYNE4, MTSS1, ZNF280D, ZNF589, NEU1, ATG2A,
DUSP4, ZIK1, EEF1A1, JRK, PRPF4, NPM1, TPRN, LRRC37A4P, VMA12, LTA4H, XPC, TRIM50, DHRS7, HNRNPA1L2, NKIRAS2, KPTN, SRFBP1, SMARCD2, ZSCAN9, STAG3L1, UTP18, IMP3, PILRB, CSTF2, POLG,
NUP58, ZNF12, PWP1, SLC45A1, FANCB, STXBP5L, EIF3K, TRDMT1, RPL21, TMUB2, LOC649294, POLR3F, IRF1, PPCDC, SRGAP2, C1orf162, CHTOP, LYPLA2, COG7, DEPDC5, CDON, MVB12A, ZXDC, JUP, CMTM7,
MYT1, PDS5A, ZIC4, DBP, USP39, LHFPL6, RBM10, NUP205, GRK2, ZNF844, PDE6D, GGA1, MFAP1, EIF3E, RFLNA, TMEM63C, NOP2, PROCA1, ADAMTS2, HACL1, RASSF7, MPHOSPH9, UNC50, ELOF1, CHD9,
STK17A, HMGN3, C1orf35, SLC25A11, PRSS3P2, ANKRD54, DPH7, MCM5, FBXO4, SMIM19, CIC, PLGLB1, SNRPE, TOPORS, LSM1, TMLHE, SRSF3, HCG27, PSMD9, HECTD1, FADS6, CA1, BTBD3, CCDC59, TRAPPC9,
SNHG10, UBTF, MED6, RPS15, SMG1P1, ARVCF, TRPM3, RAB3IP, LOC643201, TMSB15A, ZNF620, LOC100130700, C12orf57, PCGF1, HINFP, GORASP1, LDLRAP1, CCDC66, ZNF630, CCDC88B, FRAT1, SMYD4, GPAA1, ABCB8, LXN,
SPECC1L, HNRNPA1P33, VPS4A, TRIM11, GNB3, LOC100132705, PCDHB18P, PHF2, APPL1, SPAG5, ZNF74, EIF3LP3, TRA2B, HYAL1, LINC01011, PDRG1, CDKN2C, PPP2R5B, CCDC82, KLF13, TSPAN5, NOMO2, WDR33, BAZ2A, BAZ1B,
SECISBP2, EIF4ENIF1, CPSF6, LOC645937, RPLP0P2, ZIC1, TAF5, CDH15, KRTAP5-11, ALG2, TMEM161B, MINAR1, MRPS24, C2orf15, MCMBP, RPL21P44, TUBE1, PRSS22, GATAD2B, ZNF335, RPS8, MKRN2, LOC100131471, PSPN, HEXD,
LOC644083, ZNF418, TMEM51, KCTD2, C1orf74, HDAC10, RBM5, C20orf203, SUZ12, DNMBP, IARS1, ZNF219, KLK8, PLD2, MED23, ZNF782, STX3, CCNG2, MYEF2, TM9SF2, CLN6, LINC00304, NEIL1, CHTF18, TOB2P1,
HDAC8, TBC1D3F, DCAF13P3, MTHFD1L, AMMECR1L, PLK5, CATSPERQ, AKAP12, PWARSN, WDCP, PNPLA2, ZSCAN26, FRAT2, SETDB1, EPC2, KRTAP4-5, MTO1, GPRC5C, ADSL, SKIC8, EEF1AKMT2, SEC22B, MARCHF9, MAP3K3, MRPS34,
FLJ20712, PARP16, BCAR1, BSDC1, ABCG4, CAPN15, KAZN, CENPVL1, PAN2, P3H3, PCDHGA2, HERPUD2, SIRAL2, MSMP, CYB5A, TBC1D3, ARID3B, H2AC4, LYSET, POMT1, STRC, DCLRE1C, MC1R, PAXX, COX19,
CEP112, LOC100289230, ELP4, VIPAS39, SSH1, SARM1, CBFA2T3, DDX21, DGCR8, EPHA1, TMEM18, RAB37, TPT1-AS1, ABCC10, CTDSPL2, SHLD1, NDUFC1, TCAM1P, PER3, AKAP8L, COLEC11, AVIL, SAAL1, H3-3B, VARS2,
ZBED4, POP1, FUT2, CPVL, CAMK4, SPATA7, BTF3, PAN3, DEGS2, POLA2, ANKRD12, RNF111, SHPRH, LOC442572, SLC2A12, EIF4B, COL7A1, SLC37A1, CHRNA10, LRRC38, AASDH, DVL2, PCDHGB7, TOR1B, OXA1L,
BTN2A2, USF1, WDFY3, SPEN-AS1, TBC1D20, MRPS5, LOC100288315, OSGEPL1, MTNR1A, POLR1D, VPS29, H2AC25, HNRNPD, LAS1L, CRADD, MED17, SELENOK, FANCM, DDX19B, NKAPD1, FBXO25, THSD1, MPZL3, GTF3C5, KDM4B,
TIGD6, MYO1C, EMC3-AS1, RNF122, TTC17, AGO4, KMT2B, KLHL36, PRIMPOL, PHF20, VPS26A, PIK3R3, ZNF611, SCLT1, ZNF491, ZNF83, SF1, PDE12, DVL3, CDC26, POLR1C, HIPK1, POLR3H, ATP2A3, ZNF669,
ASB3, CGN, DCAF15, FGF20, ZNF250, ZNF207, MEN1, TOP2B, MICU1, MED30, SMG1, AFTPH, OR8B12, FLRT3, FLJ42627, KLHL22, TRIM3, HAUS5, PYCARD, LLGL2, PORCN, SETD1A, CBS, CDC23, ZNF407,
H3-3A, TBCK, ABCC8, SMIM3, DGCR5, ZNF543, TBC1D22B, TENM1, URB2, NSFP1, RXFP4, ACAD9, AXIN2, COX14, COLGALT1, ZNF581, GARNL3, PDZD7, JARID2, MORC2-AS1, ZSCAN10, BTD, CEP83-DT, KRTAP26-1, LIG3,
MDGA1, RASGEF1C, ANKRD23, SMG1P7, KCNK1, PUDP, LCOR, GOLGA2P5, PVRIG, AGFG2, GPAT4, PPIE, PRSS55, TMEM259, IL15, DONSON, SRRT, MROH8, NUP35, KATNBL1, NR2F2-AS1, PHIP, SMIM20, SETD5, AFG3L1P,
MAML3, CCNF, LCE2C, RPIA, SIRT4, ARID3A, USP4, XKR7, KRT24, ZNF749, CEP128, SLC71A3P, LINC00324, VPS45, PPIEL, GIPC3, TAF1C, CIART, AKAIN1, PRIM1, TMEM81, CPLX4, NGLY1, LOC151174, TUBA8,
KDF1, ZFC3H1, FAT2, MRNIP, HAUS4, LOC100130357, RBM45, B3GALNT2, ZFYVE28, PCCA, PCDHGC4, RASL11A, TYK2, ACTL6B, USP47, LOC401805, GUSB, LINC00115, RAB27A, CATSPER2P1, DUSP12, TNFRSF25, MTPAP, ZNF177, HNRNPA1P35,
DHX30, MBTPS1, CCNE1, C11orf58, ADAMTS5, ZNF248, COQ5, ZNF524, MED22, TMEM109, FIMP1, MAN2C1, LOC100128361, LINC00623, TMEM116, LIF, LINC01560, CRAMP1, AKAP9, ZNF671, SETD6, HIGD2A, S100PBP, ANAPC16, KCNK12,
CCDC183, LOC199882, SPOCD1, MPG, REC8, NUP85, SRSF9, CGRRF1, IER3IP1, LINC00921, PWWP2A, USP34, INPP5B, TAS2R31, RPL22L1, PVR, RNF148, RGN, LOC100134173, TMEM39A, EPOR, SYCN, CORO2A, USP1, RAB43,
ZNF767P, AP5B1, GOLGA4, JMJD7-PLA2G4B, ZNF561, RPS6KA5, CATSPERG, GMEB1, POM121L8P, C20orf204, RNFT1, CNOT3, ALKBH2, MSRA, PKMYT1, EMD, XRRA1, SEPTIN7P9, ZNF251, ZNF212, IKBKG, ZNF500, ZNF142, CENATAC, PM20D2,
LRRC37A17P, SEMA6C, ZNF211, OR10H1, NSUN5, RAB33B, SUN1, RPAP2, KLHL24, BAG5, DUS1L, CHD7, CNPY2, RPL10L, PSMA2, LOC100286946, CCHCR1, FPGS, ASB7, ARG2, CCDC22, XPO1, STAC3, LZTR1, ZHX3,
NTM, FBXO27, MRPL53, RALGAPA2, KARS1, CPAP, MTERF4, MTF2, ERCC3, LOC729887, DDX47, SLIT3, CYTH2, OSER1, ZNF273, TAS2R43, MYH3, CTDSPL, BMP1, LZTS3, SLC15A4, ANKHD1, SETBP1, SEC24A, GNB5,
PHRF1, TMEM222, PCID2, MLH1, LOC202181, EMSY, ZNF552, SLC24A5, EEF1DP3, ZNF536, DRD4, DISP2, RPL35A, FKBP3, H4C14, USP28, FEM1C, TMCO6, VPS35L, SS18L1, BDH1, RABGGTA, ZNF528, ZNF354B, PURG,
SVBP, VN1R1, ZBTB6, PYDC1, HSF4, CYP26B1, CUL4A, UHRF2, SLC25A43, SYT4, LRRC3B, MEIS1, LPCAT3, MLLT6, ZNF549, CRTC2, DYNAP, RARS2, RNF170, ZBTB40, TENT4A, CRTC1, ZNF136, NADK, PCDHGA5,
CASP12, ZBTB8A, SFPQ, PIAS3, ASGR1, MREG, FAAP100, PAPPA2, INIP, CLIP1, RPS6KA1, B4GALT4, IBTK, TLCD3A, CLEC4G, C16orf86, HSCB, TAS2R30, YY2, WAC, LARP4B, KLHL29, SMG7, KRT13, CHAD,
CATSPER2, ULBP2, ZNF768, TSPAN7, PTPRR, AKR1A1, CASTOR3P, PGPEP1L, ARID2, ZFAND4, CDC42SE1, ZNF451, POLR2H, PDE4DIP, CLK3, PER1, RBM39, CTRL, MAP3K9, UBR4, ZNF780A, FRY, SMNDC1, GPR137C, HP1BP3,
MACROH2A2, XYLB, KLF11, AGO2, IGDCC3, SNHG8, ANP32E, MEG3, MIR124-1HG, C8orf58, PCK2, SMC1A, MCF2L-AS1, H3C3, CYP2A13, PPP1R35, ISG20L2, MZT2B, NINL, RPL11, RBIS, PDLIM3, PCDHGB3, CYB5R4, PTEN,
RPL10, PRUNE1, CNKSR1, ZNF143, MIER3, DPF3, ZNF329, ZNF14, TBC1D9, NFKBIE, SCAP, FAM106A, MIER1, CLHC1, PMPCB, FLII, LOC390282, VSIG8, ZNF461, ZNF653, LRRC37A3, CCDC73, KCND3, RMP64, PGLS,
SLC19A2, DGKD, PSMD6, ADAMTS13, FAAH2, PRRT2, ZNF148, RBFA, ERP44, CADPS2, TRMT61B, THRSP, POLG2, DDX46, IMMP1L, DLG1, ABCB9, LHX1, FURIN, SH2D6, ZNF444, OSBP2, NCOA5, RHOT2, DEPDC1,
TEKT3, ACP7, MAP3K4, CCDC62, PRECSIT, ZNF473, ZNF547, MORC3, PRKAB1, SEC61A1, F5, TRAPPC2, PRIM2, RNF41, AMH, HNRNPM, KRTAP5-6, ZNF681, TRIM72, WTAP, PHTF1, CCDC134, FSCN3, DMPK, BAZ2B,
NBEAL1, CRTC3, CPSF1, PSAP, MMP15, ESRP2, KLK10, MRPL10, EPG5, CACNB4, MIR4453HG, LAGE3P1, OR2V2, IPO9, MRGPRF, RESF1, H4C1, LYSMD1, RPA1, PDCD6IPP2, PCDHA8, TNIP3, C2orf42, WDR53, MRRF,
IDUA, RNF168, ABCC5, TTBK1, EEF1A2, SMPDL3A, GDPD3, MRM3, SSH3, MCTP1, FLCN, UBE2C, H3C13, NFKB1, ZC3HC1, NHEJ1, LOC644006, NANOG, CHSY1, FSTL5, HOGA1, CACNG2, ESCO1, ZCCHC8, TRIM4,
RFXAP, FAHD2B, POLR3C, SPTSSA, ZNF596, RNF182, AIFM1, SEC23B, INE1, TMEM178A, GOSR1, METTL25, PPIL2, ZIC3, LPCAT4, SNED1, LUC7L3, CHN2, TTTY10, RMND1, LYSMD3, ZNG1E, ASPHD2, MGC27382, MIS18A,
ZNF292, LRSAM1, TTF1, ZNF77, NUP160, IQCN, ZNF419, ICA1, COX8A, ZNF563, SIRT7, CNOT6L, CNOT10, ORAI3, RSBN1, GABARAPL2, NDST2, GRIK2, GNRH1, RPS13, NHERF1, IL11RA, KIF25, DHX9, RNF146,
RBKS, B4GALT3, TWF2, DCTN2, TRAPPC3, CREBZF, MCF2L, GCNA, SH3BP1, TRMU, GID8, ABCA17P, ATG10, THOC3, STH, CDK5RAP3, PKIB, SULT1A2, FRMD8, MCM6, PKD1, GNPAT, PLVAP, URGCP, ZIC2,
RBM7, GPSM1, SDF4, CYP2R1, ZNF840P, CLDN3, RPRD1B, PRDM4, LINC00667, SPIN3, GALNT18, B3GNT8, NRXN3, KANSL1, AGL, TSPAN1, LINC01000, NSD1, TDP2, WASF3, LOC730268, NEBL, LOC728100, SLC13A2, UBN2,
PDIK1L, FUS, FBXO22, NEUROD2, CLDN9, TNRC6A, TATDN1, NCOA6, SCLY, RTL1, CD2AP, CHAMP1, GEMIN2, DAND5, LGALS13, ZBTB44, GSDMB, RBCK1, YTHDF1, NALF2, CST6, SPOP, MCM3AP-AS1, INTS8, KLHL3,
SCNN1D, SNHG11, CA10, CENPT, NR1H2, STAG3L2, HELLS, PTK2B, UIMC1, PYGB, TRMT44, MICAL3, NARS2, KRT18, CUZD1, KRTAP4-2, SF3B1, PPHLN1, ABHD18, SLC25A27, PDIA2, EDC3, BICRAL, PAFAH1B3, HOMER3,
TCF19, OR51G2, GAL3ST3, ZNF546, FAM13A, MLXIPL, WFIKKN2, SLC35G4, ANAPC10, ZNF274, GTF3C4, REL, CEP131, ATN1, LOC150776, CTSK, WDR6, MDC1, LOC729222, ZNF879, DLK2, CEP76, HAT1, SNCB, FAM76B,
SRRM4, SFXN3, TUT4, MSRB1, FBXO5, DPH6, CCNJL, NHLH2, USP21, KIR3DL3, ALPL, PUS7L, KLRA1P, PLA2R1, RPL10P1, ZNF876P, APAF1, CCDC93, C1orf220, HMGXB4, DIDO1, SAPCD1, LOC284926, BRD9, SUPT6H,
RCAN3, PTPN18, UBN1, NAA35, FBXW4, DESI2, B4GALT1, ZNF696, ZNF493, ALS2CL, LAMC1, HSD11B1, LYPLA2P1, PPFIA4, PHOX2A, BMS1P4, NAB1, ABCA5, COX17, MAPK9, ADPRM, GARIN5A, TARDBP, GALNT9, CSNK1A1,
PPM1J, CDK8, ZNF789, TULP3, CADM3, CHD1, OIP5, HYLS1, SULT1A1, LONRF3, DNAJC17, ATAD2B, CAMSAP3, COL13A1, LOC100147773, LMBR1L, EED, PLXNB2, BFAR, HEATR3, SS18L2, SHMT2, ZBTB35, STUB1, ZBED8L,
TRPC3, TPRKB, LUC7L2, ATXN2L, SPMIP4, MAP3K14, MAP3K12, LOC100132644, KHDC4, THUMPD2, REV1, ZSCAN21, SYTL1, PRDM10, PCMTD1, PPM1A, TIGD2, BRIX1, MINDY2, VHLL, PLEKHG5, LOC338620, LAMB2P1, CA8, MCRIP2

Gene set: IX
